Organism: Homo sapiens
Source: Enrichr library Jensen COMPARTMENTS
Set type: proteins located in a subcellular compartment
Resource: http://compartments.jensenlab.org/

Genes (10):
- KCNK9 (potassium two pore domain channel subfamily K member 9)
- KCNK15 (potassium two pore domain channel subfamily K member 15)
- ADAM10 (ADAM metallopeptidase domain 10)
- YWHAZ (tyrosine 3-monooxygenase/tryptophan 5-monooxygenase activation protein zeta)
- KCNK3 (potassium two pore domain channel subfamily K member 3)
- TXNDC9 (thioredoxin domain containing 9)
- SYP (synaptophysin)
- KCNK17 (potassium two pore domain channel subfamily K member 17)
- ENTPD1 (ectonucleoside triphosphate diphosphohydrolase 1)
- DLG1 (discs large MAGUK scaffold protein 1)

Gene set: Postsynaptic density membrane
